# PMC5577301-in-17-237-s001.xls-AR Downregulated DEGs-Heart GSE9377 GENE AR

Organism: Homo sapiens
Source: Enrichr library Rummagene transcription factors
Set type: gene sets mined from supplementary tables of open-access papers
Resource: https://rummagene.com/

Genes (195):
AASS, ABCA8, ACACB, ACADSB, ACTN3, AFG3L2, AHSA1, AK3, ALDOA, ANKRD2, ANKRD26, ANO1, AQP11, ARHGAP10, ARMCX3, ARMCX5-GPRASP2, ASB12, ATG4B, ATP1A2, ATP5F1B, ATP5F1C, BAZ2B, BEX3, BMS1, BRD7,
CAMK2B, CAP2, CCDC43, CCSER2, CDIN1, CHST9, CKB, CLGN, CLIC3, CLTB, CNBP, CNNM4, COMP, COQ10A, COQ3, COQ8A, COX11, COX4I1, COX6A2, CPEB3, CPEB4, CRYBG3, CSGALNACT1, CSNK2A2, CTNNBL1,
DCTN4, DDO, DHPS, DRG1, DSP, DTNA, EEF1A2, EIF5B, EML1, EPHX2, EPHX3, ETNPPL, EXPH5, FAM110B, FAM204A, FBXO3, FBXO32, GADD45A, GADD45G, GATB, GCDH, GMEB2, GMPR2, GOLGA4, GPRASP2,
GRK4, HEG1, HMCES, HMGCL, HNRNPAB, HPD, HSD17B4, HSP90AA1, HSP90AA4P, HSP90AB1, HSP90AB3P, HSPA1A, HSPA1L, HSPA4L, HTATSF1, HUWE1, IFT81, IL13RA2, INTS2, IPO7, IRX4, KARS1, KBTBD7, KLC1, KPNB1,
LAMA2, LARP7, LIAS, LMO7, LMOD3, LRPAP1, LUC7L3, MAOA, MAP4, MAPK4, MARS2, MCCC2, MIPEP, MLH3, MRFAP1, MRFAP1L1, MRPS23, MSLN, MYL3, MYOM1, NAP1L3, NAP1L5, NEBL, NIPAL3, NKIRAS1,
NR0B1, NR2F6, NSRP1, NT5DC2, OGDH, OPA1, PALMD, PARM1, PCCB, PF4, PF4V1, PIK3R1, PKIG, PLA2G2E, PLIN2, PPP1R14C, PPP1R14D, PPP1R1A, PPP2R3B, PRDX2, PRKAG2, PROCR, RALB, RGN, RHOBTB3,
RNF20, RPL3L, RPL7L1, RYR1, SAMM50, SCAF4, SERPINA3, SERTAD4, SGCG, SH3D19, SHOC2, SLC25A11, SLC26A9, SLMAP, SMARCA5, SMPD1, SNX1, SYNE2, TACC2, TARS3, TBC1D4, TCEA3, TCF15, TESMIN, TIMP3,
TIMP4, TMBIM1, TMTC1, TOB1, TOMM70, TRAK2, TRIM55, TSPAN12, TUBGCP2, TUFM, TXNRD1, USP13, USP33, USP4, ZNF397, ZNF585A, ZNF585B, ZNF622, ZP1, ZSCAN18

Study: PMC5577301, GSE9377
